Curated Gene Ontology annotations of one organism
Evidence codes: EXP inferred from experiment; IDA direct assay; IMP mutant phenotype; IPI physical interaction; ISS sequence or structural similarity

1,4-alpha-glucan branching enzyme activity (molecular function, GO:0003844)
- GLC3 (1,4-alpha-glucan-branching enzyme): enables, ISS

2-(3-amino-3-carboxypropyl)histidine synthase activity (molecular function, GO:0090560)
- DPH1 (2-(3-amino-3-carboxypropyl)histidine synthase subunit 1): enables, ISS; contributes to, ISS
- DPH2 (2-(3-amino-3-carboxypropyl)histidine synthase subunit 2): contributes to, ISS

21S rRNA pseudouridine(2819) synthase activity (molecular function, GO:0160143)
- PUS5 (21S rRNA pseudouridine(2819) synthase): enables, ISS

3'-5' DNA helicase activity (molecular function, GO:0043138)
- MPH1 (ATP-dependent DNA helicase MPH1): enables, ISS

3-dehydrosphinganine reductase activity (molecular function, GO:0047560)
- TSC10 (3-ketodihydrosphingosine reductase TSC10): enables, ISS

4 iron, 4 sulfur cluster binding (molecular function, GO:0051539)
- DPH1: enables, ISS
- DPH2: enables, ISS

4-aminobutyrate:2-oxoglutarate transaminase activity (molecular function, GO:0034386)
- KLLA0F20548g (4-aminobutyrate aminotransferase): enables, ISS

5'-3' DNA helicase activity (molecular function, GO:0043139)
- CHL1 (ATP-dependent DNA helicase CHL1): enables, ISS

5'-3' exonuclease activity (molecular function, GO:0008409)
- DXO1 (Decapping and exoribonuclease protein 1): enables, IDA PMID:22961381

5-aminolevulinate synthase activity (molecular function, GO:0003870)
- HEM1 (5-aminolevulinate synthase, mitochondrial): enables, ISS

ATP binding (molecular function, GO:0005524)
- CDC123 (Translation initiation factor eIF2 assembly protein): enables, ISS

ATP hydrolysis activity (molecular function, GO:0016887)
- RRP3 (ATP-dependent rRNA helicase RRP3): enables, ISS
- MPH1: enables, ISS
- GRP78 (Endoplasmic reticulum chaperone BiP): enables, ISS
- SSB1 (Ribosome-associated molecular chaperone SSB1): enables, ISS
- PEX6 (Peroxisomal ATPase PEX6): enables, ISS
- SWR1 (Chromatin remodeling protein SWR1): enables, ISS
- INO80 (Chromatin-remodeling ATPase INO80): enables, ISS
- CHL1: enables, ISS
- ACT (Actin): enables, ISS
- RAD5 (DNA-dependent ATPase/E3 ubiquitin-protein ligase RAD5): enables, IDA PMID:33436623
- SPB4 (ATP-dependent rRNA helicase SPB4): enables, ISS

ATP-dependent H2AZ histone chaperone activity (molecular function, GO:0140849)
- SWR1: enables, ISS

ATP-dependent activity, acting on DNA (molecular function, GO:0008094)
- RAD5: enables, ISS

ATP:ADP adenylyltransferase activity (molecular function, GO:0003877)
- APA2 (Diadenosine 5',5'''-P1,P4-tetraphosphate phosphorylase 2): enables, ISS

ATP:ADP antiporter activity (molecular function, GO:0005471)
- AAC (ADP/ATP translocase): enables, ISS

D-aminoacyl-tRNA deacylase activity (molecular function, GO:0051499)
- DTD1 (D-aminoacyl-tRNA deacylase): enables, ISS

DNA binding (molecular function, GO:0003677)
- HSF (Heat shock transcription factor): enables, IMP PMID:8745404

DNA ligase (ATP) activity (molecular function, GO:0003910)
- LIG4 (DNA ligase 4): enables, ISS

DNA polymerase activity (molecular function, GO:0034061)
- POL2 (DNA polymerase epsilon catalytic subunit A): enables, ISS

GDP-Man:Man(1)GlcNAc(2)-PP-Dol alpha-1,3-mannosyltransferase activity (molecular function, GO:0004378)
- ALG2 (Alpha-1,3/1,6-mannosyltransferase ALG2): enables, ISS

GDP-Man:Man(2)GlcNAc(2)-PP-Dol alpha-1,6-mannosyltransferase activity (molecular function, GO:0102704)
- ALG2: enables, ISS

GDP-Man:Man(3)GlcNAc(2)-PP-Dol alpha-1,2-mannosyltransferase activity (molecular function, GO:0004377)
- ALG11 (GDP-Man:Man(3)GlcNAc(2)-PP-Dol alpha-1,2-mannosyltransferase): enables, ISS

GMP synthase (glutamine-hydrolyzing) activity (molecular function, GO:0003922)
- GUA1 (GMP synthase [glutamine-hydrolyzing]): enables, ISS

GTPase activity (molecular function, GO:0003924)
- KLLA0D18557g (GPN-loop GTPase 3): enables, ISS
- EFT1 (Elongation factor 2): enables, ISS

Gly-tRNA(Ala) deacylase activity (molecular function, GO:0106026)
- DTD1: enables, ISS

L-ornithine transaminase activity (molecular function, GO:0004587)
- CAR2 (Ornithine aminotransferase): enables, EXP PMID:24912400

NADH dehydrogenase activity (molecular function, GO:0003954)
- CBR1 (NADH-cytochrome b5 reductase 1): enables, ISS

NADPH binding (molecular function, GO:0070402)
- TSC10: enables, ISS

O-acetylhomoserine aminocarboxypropyltransferase activity (molecular function, GO:0003961)
- MET17 (Homocysteine/cysteine synthase): enables, ISS

O-acetylhomoserine sulfhydrylase activity (molecular function, GO:0051009)
- MET17: enables, ISS

RNA NAD+-cap (NAD+-forming) hydrolase activity (molecular function, GO:0110152)
- DXO1: enables, ISS
- RAI1 (Decapping nuclease RAI1): enables, ISS

RNA binding (molecular function, GO:0003723)
- SET1 (Histone-lysine N-methyltransferase, H3 lysine-4 specific): enables, ISS
- CWC15 (Pre-mRNA-splicing factor CWC15): enables, ISS

U6 snRNA binding (molecular function, GO:0017070)
- CWC2 (Pre-mRNA-splicing factor CWC2): enables, ISS

UDP-glucose:hexose-1-phosphate uridylyltransferase activity (molecular function, GO:0008108)
- GAL7 (Galactose-1-phosphate uridylyltransferase): enables, ISS

acetyl-CoA hydrolase activity (molecular function, GO:0003986)
- EAT1 (Ethanol acetyltransferase 1): enables, ISS

aminopeptidase activity (molecular function, GO:0004177)
- KLLA0F03883g (Leucine aminopeptidase 2): enables, ISS

arginase activity (molecular function, GO:0004053)
- CAR1 (Arginase): enables, EXP PMID:24912400

carbamoyl-phosphate synthase (glutamine-hydrolyzing) activity (molecular function, GO:0004088)
- CPA1 (Carbamoyl phosphate synthase arginine-specific small chain): enables, ISS

ceramide binding (molecular function, GO:0097001)
- SVF1 (Ceramide-binding protein SVF1): enables, ISS

chitobiosyldiphosphodolichol beta-mannosyltransferase activity (molecular function, GO:0004578)
- ALG1 (Chitobiosyldiphosphodolichol beta-mannosyltransferase): enables, ISS

cysteine synthase activity (molecular function, GO:0004124)
- MET17: enables, ISS

cytochrome-b5 reductase activity, acting on NAD(P)H (molecular function, GO:0004128)
- CBR1: enables, ISS

cytochrome-b5 reductase activity, acting on NADH (molecular function, GO:0090524)
- CBR1: enables, ISS

cytochrome-c oxidase activity (molecular function, GO:0004129)
- COX1 (Cytochrome c oxidase subunit 1): enables, ISS
- COX3 (Cytochrome c oxidase subunit 3): enables, ISS
- COX2 (Cytochrome c oxidase subunit 2): enables, ISS

cytochrome-c peroxidase activity (molecular function, GO:0004130)
- CCP1 (Cytochrome c peroxidase, mitochondrial): enables, ISS

dUTP diphosphatase activity (molecular function, GO:0004170)
- DUT1 (Deoxyuridine 5'-triphosphate nucleotidohydrolase): enables, ISS

dol-P-Man:Man(5)GlcNAc(2)-PP-Dol alpha-1,3-mannosyltransferase activity (molecular function, GO:0052925)
- ALG3 (Dol-P-Man:Man(5)GlcNAc(2)-PP-Dol alpha-1,3-mannosyltransferase): enables, ISS

dolichyl pyrophosphate Glc1Man9GlcNAc2 alpha-1,3-glucosyltransferase activity (molecular function, GO:0042283)
- ALG8 (Dolichyl pyrophosphate Glc1Man9GlcNAc2 alpha-1,3-glucosyltransferase): enables, ISS

dolichyl pyrophosphate Glc2Man9GlcNAc2 alpha-1,2-glucosyltransferase activity (molecular function, GO:0106073)
- ALG10 (Dol-P-Glc:Glc(2)Man(9)GlcNAc(2)-PP-Dol alpha-1,2-glucosyltransferase): enables, ISS

double-stranded DNA binding (molecular function, GO:0003690)
- RAD5: enables, IDA PMID:33436623

endopolyphosphatase activity (molecular function, GO:0000298)
- PPN1 (Endopolyphosphatase): enables, ISS

enoyl-[acyl-carrier-protein] reductase (NADPH) activity (molecular function, GO:0141148)
- ETR1 (Enoyl-[acyl-carrier-protein] reductase, mitochondrial): enables, ISS

epoxide hydrolase activity (molecular function, GO:0004301)
- KLLA0F03883g: enables, ISS

ferrous iron binding (molecular function, GO:0008198)
- DPH3 (Diphthamide biosynthesis protein 3): enables, ISS

flavin-dependent sulfhydryl oxidase activity (molecular function, GO:0016971)
- ERO1 (Endoplasmic reticulum oxidoreductin-1): enables, ISS

fructokinase activity (molecular function, GO:0008865)
- RAG5 (Hexokinase): enables, EXP PMID:12882981

galactokinase activity (molecular function, GO:0004335)
- GAL1 (Galactokinase): enables, ISS

glucokinase activity (molecular function, GO:0004340)
- RAG5: enables, EXP PMID:12882981
- GLK1 (Glucokinase-1): enables, EXP PMID:17573926

glucose-6-phosphate 1-epimerase activity (molecular function, GO:0047938)
- RAG2 (Glucose-6-phosphate isomerase): enables, ISS

glucose-6-phosphate dehydrogenase activity (molecular function, GO:0004345)
- ZWF (Glucose-6-phosphate 1-dehydrogenase): enables, ISS

glucose-6-phosphate isomerase activity (molecular function, GO:0004347)
- RAG2: enables, ISS

glutaminase activity (molecular function, GO:0004359)
- CPA1: enables, ISS

glutathione-disulfide reductase (NADPH) activity (molecular function, GO:0004362)
- GLR1 (Glutathione reductase): enables, ISS

guanidinobutyrase activity (molecular function, GO:0047971)
- GBU1 (Guanidinobutyrase): enables, EXP PMID:24912400

hexokinase activity (molecular function, GO:0004396)
- RAG5: enables, EXP PMID:12882981
- GLK1: enables, EXP PMID:17573926

histone H3K4 trimethyltransferase activity (molecular function, GO:0140999)
- SET1: enables, ISS

histone acetyltransferase activity (molecular function, GO:0004402)
- ESA1 (Histone acetyltransferase ESA1): enables, ISS

histone methyltransferase activity (molecular function, GO:0042054)
- SET5 (Histone-lysine N-methyltransferase SET5): enables, ISS

iron chaperone activity (molecular function, GO:0034986)
- DPH3: enables, ISS

iron-sulfur cluster binding (molecular function, GO:0051536)
- NAR1 (Cytosolic Fe-S cluster assembly factor NAR1): enables, ISS

isocitrate lyase activity (molecular function, GO:0004451)
- ICL1 (Isocitrate lyase): enables, ISS

mRNA dihydrouridine synthase activity (molecular function, GO:0106414)
- DUS3 (tRNA-dihydrouridine(47) synthase [NAD(P)(+)]): enables, ISS

magnesium ion binding (molecular function, GO:0000287)
- CDC123: enables, ISS

magnesium ion transmembrane transporter activity (molecular function, GO:0015095)
- MRS2 (Mitochondrial inner membrane magnesium transporter MRS2): enables, ISS

mannokinase activity (molecular function, GO:0019158)
- GLK1: enables, EXP PMID:17573926

methylisocitrate lyase activity (molecular function, GO:0046421)
- ICL1: enables, ISS

microtubule binding (molecular function, GO:0008017)
- NDC80 (Probable kinetochore protein NDC80): enables, ISS
- NUF2 (Probable kinetochore protein NUF2): enables, ISS

palmitoyl-(protein) hydrolase activity (molecular function, GO:0008474)
- KLLA0F17908g (Acyl-protein thioesterase 1): enables, ISS

peptide 2-hydroxyisobutyryltransferase activity (molecular function, GO:0106226)
- ESA1: enables, ISS

peptide crotonyltransferase activity (molecular function, GO:0140064)
- ESA1: enables, ISS
- GCN5 (Histone acetyltransferase GCN5): enables, ISS

phosphoglycerate kinase activity (molecular function, GO:0004618)
- PGK (Phosphoglycerate kinase): enables, ISS

polynucleotide 5'-hydroxyl-kinase activity (molecular function, GO:0051731)
- GRC3 (Polynucleotide 5'-hydroxyl-kinase GRC3): enables, ISS

pre-mRNA binding (molecular function, GO:0036002)
- CWC2: enables, ISS

protein binding (molecular function, GO:0005515)
- MCM21 (Inner kinetochore subunit MCM21): enables, IPI with UniProtKB:Q6CRN7 PMID:22322944
- ATG13 (Autophagy-related protein 13): enables, IPI with UniProtKB:Q6CSX2 PMID:25817386
- KLLA0_E08647g (Histone H4): enables, IPI with UniProtKB:Q6CTI2 PMID:21606327
- CSE4 (Histone H3-like centromeric protein CSE4): enables, IPI with UniProtKB:Q6CMU6 PMID:21606327
- KLLA0_E01827g (Dcp1): enables, IPI with UniProtKB:Q6CIU1 PMID:27694841
- KLLA0_F23980g (Nudix hydrolase domain-containing protein): enables, IPI with UniProtKB:Q6CPV9 PMID:27694841
- CBF1 (Centromere-binding protein 1): enables, IPI with UniProtKB:Q6CPM4 PMID:22139014
- KLLA0_F05115g (Scm3): enables, IPI with UniProtKB:Q6CPM4 PMID:22139014
- KLLA0_E03807g (KLLA0E03807p): enables, IPI with UniProtKB:P49379 PMID:22139014; enables, IPI with UniProtKB:Q6CL77 PMID:22139014
- ATG1 (Serine/threonine-protein kinase ATG1): enables, IPI with UniProtKB:Q6CWK2 PMID:25817386
- KLLA0_E10539g (Mitogen-activated protein kinase): enables, IPI with UniProtKB:P32917 PMID:23953117
- CTF19 (Inner kinetochore subunit CTF19): enables, IPI with UniProtKB:Q6CVQ9 PMID:22322944

protein folding chaperone (molecular function, GO:0044183)
- CDC123: enables, ISS

protein serine kinase activity (molecular function, GO:0106310)
- BUD32 (EKC/KEOPS complex subunit BUD32): enables, ISS
- HOG1 (Mitogen-activated protein kinase HOG1): enables, ISS
- ATG1: enables, ISS

protein-cysteine S-palmitoyltransferase activity (molecular function, GO:0019706)
- ERF2 (Palmitoyltransferase ERF2): enables, ISS

protein-lysine-acetyltransferase activity (molecular function, GO:0061733)
- HAT1 (Histone acetyltransferase type B catalytic subunit): enables, ISS
- ESA1: enables, ISS
- GCN5: enables, ISS

pyrroline-5-carboxylate reductase activity (molecular function, GO:0004735)
- PRO3 (Pyrroline-5-carboxylate reductase): enables, EXP PMID:24912400

quinol-cytochrome-c reductase activity (molecular function, GO:0008121)
- CYT1 (Cytochrome c1, heme protein, mitochondrial): enables, ISS

racemase and epimerase activity, acting on carbohydrates and derivatives (molecular function, GO:0016857)
- RAG2: enables, ISS

signal peptidase activity (molecular function, GO:0009003)
- SEC11 (Signal peptidase complex catalytic subunit SEC11): enables, ISS

single-stranded DNA binding (molecular function, GO:0003697)
- RAD5: enables, IDA PMID:33436623

snRNA pseudouridine synthase activity (molecular function, GO:0106032)
- PUS1 (tRNA pseudouridine synthase 1): enables, ISS
- CBF5 (H/ACA ribonucleoprotein complex subunit CBF5): enables, ISS

snoRNA binding (molecular function, GO:0030515)
- NOP14 (Probable nucleolar complex protein 14): enables, ISS

sterol 3-beta-glucosyltransferase activity (molecular function, GO:0016906)
- ATG26 (Sterol 3-beta-glucosyltransferase): enables, ISS

sulfate adenylyltransferase (ADP) activity (molecular function, GO:0004780)
- APA2: enables, ISS

superoxide dismutase activity (molecular function, GO:0004784)
- SOD1 (Superoxide dismutase [Cu-Zn]): enables, ISS

tRNA (guanosine(9)-N1)-methyltransferase activity (molecular function, GO:0052905)
- TRM10 (tRNA (guanine(9)-N1)-methyltransferase): enables, ISS

tRNA binding (molecular function, GO:0000049)
- NCS6 (Cytoplasmic tRNA 2-thiolation protein 1): enables, ISS

tRNA guanylyltransferase activity (molecular function, GO:0008193)
- THG1 (tRNA(His) guanylyltransferase): enables, ISS

tRNA pseudouridine synthase activity (molecular function, GO:0106029)
- PUS1: enables, ISS

thiol oxidase activity (molecular function, GO:0016972)
- ERO1: enables, ISS

ubiquitin protein ligase activity (molecular function, GO:0061630)
- RAD18 (Postreplication repair E3 ubiquitin-protein ligase RAD18): enables, ISS
- RAD5: enables, IDA (has input UniProtKB:Q6CVH2) PMID:33436623; enables, ISS

zinc ion binding (molecular function, GO:0008270)
- CYM1 (Presequence protease, mitochondrial): enables, ISS
- KLLA0F03883g: enables, ISS

2-(3-amino-3-carboxypropyl)histidine synthase complex (cellular component, GO:0120513)
- DPH1: part of, ISS
- DPH2: part of, ISS

Atg1/ULK1 kinase complex (cellular component, GO:1990316)
- ATG1: is active in, EXP PMID:25139988

CENP-A containing nucleosome (cellular component, GO:0043505)
- HTB1 (Histone H2B.1): part of, IDA PMID:32004465
- KLLA0_E08647g: part of, IDA PMID:32004465
- CSE4: part of, IDA PMID:32004465
- HTA1 (Histone H2A): part of, IDA PMID:32004465

DASH complex (cellular component, GO:0042729)
- DAD2 (DASH complex subunit DAD2): part of, ISS
- DAD1 (DASH complex subunit DAD1): part of, ISS
- DAM1 (DASH complex subunit DAM1): part of, ISS
- SPC34 (DASH complex subunit SPC34): part of, ISS
- DAD3 (DASH complex subunit DAD3): part of, ISS
- SPC19 (DASH complex subunit SPC19): part of, ISS
- DUO1 (DASH complex subunit DUO1): part of, ISS
- ASK1 (DASH complex subunit ASK1): part of, ISS
- DAD4 (DASH complex subunit DAD4): part of, ISS

Golgi membrane (cellular component, GO:0000139)
- ATG9 (Autophagy-related protein 9): located in, ISS
- YOP1 (Protein YOP1): located in, ISS

Knl1/Spc105 complex (cellular component, GO:0180019)
- KRE28 (Outer kinetochore KNL1 complex subunit KRE28): part of, ISS

Ndc80 complex (cellular component, GO:0031262)
- SPC24 (Probable kinetochore protein SPC24): part of, ISS
- NDC80: part of, ISS
- SPC25 (Probable kinetochore protein SPC25): part of, ISS
- NUF2: part of, ISS

Prp19 complex (cellular component, GO:0000974)
- CWC2: part of, ISS

Set1C/COMPASS complex (cellular component, GO:0048188)
- SET1: part of, ISS

chromosome (cellular component, GO:0005694)
- ESA1: located in, ISS
- SPT6 (Transcription elongation factor SPT6): located in, ISS
- SET5: located in, ISS
- POB3 (FACT complex subunit POB3): located in, ISS
- RAD5: located in, ISS

cis-Golgi network membrane (cellular component, GO:0033106)
- SVF1: located in, ISS

cytoplasm (cellular component, GO:0005737)
- TDA2 (Topoisomerase I damage affected protein 2): located in, ISS
- SFH5 (Phosphatidylinositol transfer protein SFH5): located in, ISS
- ATG13: located in, ISS
- ATG4 (Probable cysteine protease ATG4): located in, ISS
- RMT2 (Protein arginine N-methyltransferase 2): located in, ISS
- MET17: located in, ISS
- SSB1: located in, ISS
- DPH1: located in, ISS
- GLC3: located in, ISS
- YAE1 (Protein YAE1): located in, ISS
- AMN1 (Antagonist of mitotic exit network protein 1): located in, ISS
- GLR1: located in, ISS
- ATG26: located in, ISS
- BUD32: located in, ISS
- YAP1 (AP-1-like transcription factor YAP1): located in, ISS
- PGK: located in, ISS
- DEF1 (RNA polymerase II degradation factor 1): located in, ISS
- KLLA0F17908g: located in, ISS
- RLP24 (Ribosome biogenesis protein RLP24): located in, ISS
- EFT1: located in, ISS
- DXO1: located in, ISS
- KLLA0F20548g: located in, ISS
- CPA1: located in, ISS
- DTD1: located in, ISS
- NTH1 (Cytosolic neutral trehalase): located in, ISS
- APA2: located in, ISS
- TRM10: located in, ISS
- SHE2 (SWI5-dependent HO expression protein 2): located in, ISS
- CDC123: located in, ISS
- SET5: located in, ISS
- CTR86 (Ataxin-10 homolog): located in, ISS
- KLLA0F03883g: located in, ISS
- SNF4 (5'-AMP-activated protein kinase subunit gamma): located in, ISS
- PNO1 (Pre-rRNA-processing protein PNO1): located in, ISS
- SOD1: located in, ISS
- DUS3: located in, ISS
- IML2 (Inclusion body clearance protein IML2): located in, ISS
- ATG1: located in, ISS
- SVF1: located in, ISS
- DPH2: located in, ISS

cytoplasmic side of endoplasmic reticulum membrane (cellular component, GO:0098554)
- ALG1: is active in, ISS

cytoplasmic vesicle membrane (cellular component, GO:0030659)
- ATG9: located in, ISS

cytosol (cellular component, GO:0005829)
- NCS2 (Cytoplasmic tRNA 2-thiolation protein 2): located in, ISS
- NCS6: located in, ISS

endoplasmic reticulum lumen (cellular component, GO:0005788)
- GRP78: located in, ISS

endoplasmic reticulum membrane (cellular component, GO:0005789)
- ALG2: located in, ISS
- SFH5: located in, ISS
- ERF2: located in, ISS
- TSC10: located in, ISS
- ATG9: located in, ISS
- ALG14 (UDP-N-acetylglucosamine transferase subunit ALG14): located in, ISS
- SEC11: located in, ISS
- ALG11: located in, ISS
- ERF4 (Ras modification protein ERF4): located in, ISS
- ALG10: located in, ISS
- ALG1: located in, ISS
- YOP1: located in, ISS
- ATG2 (Autophagy-related protein 2): located in, ISS
- ERO1: located in, ISS
- ALG8: located in, ISS; is active in, ISS
- ALG3: located in, ISS
- RFT1 (Man(5)GlcNAc(2)-PP-dolichol translocation protein RFT1): located in, ISS
- SVF1: located in, ISS
- SPC3 (Signal peptidase complex subunit 3): located in, ISS

endosome membrane (cellular component, GO:0010008)
- SNX4 (Sorting nexin-4): located in, ISS

glyoxysome (cellular component, GO:0009514)
- ICL1: located in, ISS

kinetochore (cellular component, GO:0000776)
- KRE28: located in, ISS

membrane (cellular component, GO:0016020)
- ATG26: located in, ISS

mitochondrial inner membrane (cellular component, GO:0005743)
- RMD9 (RNA-binding protein RMD9, mitochondrial): located in, ISS
- MRS2: located in, ISS
- INA17 (Inner membrane assembly complex subunit 17): located in, ISS
- CYT1: located in, ISS
- COX9 (Cytochrome c oxidase subunit 9, mitochondrial): located in, ISS
- COB (Cytochrome b): located in, ISS
- QCR9 (Cytochrome b-c1 complex subunit 9): located in, ISS
- COX16 (Cytochrome c oxidase assembly protein COX16, mitochondrial): located in, ISS
- QCR8 (Cytochrome b-c1 complex subunit 8): located in, ISS
- LPE10 (Mitochondrial inner membrane magnesium transporter LPE10): located in, ISS
- COX1: located in, ISS
- QCR2 (Cytochrome b-c1 complex subunit 2, mitochondrial): located in, ISS
- AAC: located in, ISS
- ATM1 (Iron-sulfur clusters transporter ATM1, mitochondrial): located in, ISS
- QCR7 (Cytochrome b-c1 complex subunit 7): located in, ISS
- COX3: located in, ISS
- COX2: located in, ISS
- TIM22 (Mitochondrial import inner membrane translocase subunit TIM22): located in, ISS

mitochondrial intermembrane space (cellular component, GO:0005758)
- COX19 (Cytochrome c oxidase assembly protein COX19): located in, ISS
- CCP1: located in, ISS
- CYM1: located in, ISS

mitochondrial matrix (cellular component, GO:0005759)
- ETR1: located in, ISS
- KLLA0C01430g (Succinate dehydrogenase assembly factor 3, mitochondrial): located in, ISS
- ISU1 (Iron sulfur cluster assembly protein 1, mitochondrial): located in, ISS
- CCP1: located in, ISS
- CAF17 (Iron-sulfur cluster assembly factor IBA57 homolog, mitochondrial): located in, ISS
- CYM1: located in, ISS
- KLLA0E13333g (Succinate dehydrogenase assembly factor 2, mitochondrial): located in, ISS
- HEM1: located in, ISS

mitochondrial outer membrane (cellular component, GO:0005741)
- GEM1 (Mitochondrial Rho GTPase 1): located in, ISS
- CBR1: located in, ISS

mitochondrion (cellular component, GO:0005739)
- PUS5: located in, ISS
- GLR1: located in, ISS
- PGK: located in, ISS
- SHE10 (Outer spore wall assembly protein SHE10): located in, ISS
- EAT1: located in, EXP PMID:30054364
- CCM1 (Mitochondrial 15S rRNA processing factor CCM1): located in, ISS

nuclear membrane (cellular component, GO:0031965)
- ALG14: located in, ISS

nucleolus (cellular component, GO:0005730)
- NOP14: located in, ISS

nucleus (cellular component, GO:0005634)
- MCM21: located in, ISS
- DAD2: located in, ISS
- KLLA0_B12078g (DNA sliding clamp PCNA): located in, ISS
- NKP1 (Inner kinetochore subunit NKP1): located in, ISS
- TRM6 (tRNA (adenine(58)-N(1))-methyltransferase non-catalytic subunit TRM6): located in, ISS
- MPH1: located in, ISS
- ATG4: located in, ISS
- RMT2: located in, ISS
- CSE4: located in, ISS
- DAD1: located in, ISS
- RAD18: located in, ISS
- YAE1: located in, ISS
- AMN1: located in, ISS
- BUD32: located in, ISS
- YAP1: located in, ISS
- DEF1: located in, ISS
- TRM61 (tRNA (adenine(58)-N(1))-methyltransferase catalytic subunit TRM61): located in, ISS
- CWC15: located in, ISS
- KLLA0F17908g: located in, ISS
- RLP24: located in, ISS
- SFH1 (Chromatin structure-remodeling complex subunit SFH1): located in, ISS
- ESA1: located in, ISS
- OKP1 (Inner kinetochore subunit OKP1): located in, ISS
- KRE28: located in, ISS
- IPI3 (Pre-rRNA-processing protein IPI3): located in, ISS
- APA2: located in, ISS
- TRM10: located in, ISS
- SPT6: located in, ISS
- SHE2: located in, ISS
- DAM1: located in, ISS
- SET5: located in, ISS
- PUS1: located in, ISS
- POB3: located in, ISS
- CHL1: located in, ISS
- SPC34: located in, ISS
- SPC25: located in, ISS
- KLLA0F03883g: located in, ISS
- DAD3: located in, ISS
- SPC19: located in, ISS
- DUO1: located in, ISS
- NKP2 (Inner kinetochore subunit NKP2): located in, ISS
- SNF4: located in, ISS
- RAI1: located in, ISS
- DUS3: located in, ISS
- IML2: located in, ISS
- RAD5: located in, ISS
- LIG4: located in, ISS
- ASK1: located in, ISS
- IPI1 (Pre-rRNA-processing protein IPI1): located in, ISS
- DAD4: located in, ISS
- RIX1 (Pre-rRNA-processing protein RIX1): located in, ISS
- AME1 (Inner kinetochore subunit AME1): located in, ISS
- CTF19: located in, ISS
- SVF1: located in, ISS

peroxisomal matrix (cellular component, GO:0005782)
- PEX5 (Peroxisomal targeting signal receptor): located in, ISS

peroxisomal membrane (cellular component, GO:0005778)
- PEX6: located in, ISS

peroxisome (cellular component, GO:0005777)
- PEX21 (Peroxisomal protein PEX21): located in, ISS

phagophore assembly site (cellular component, GO:0000407)
- ATG13: located in, ISS
- ATG4: located in, ISS

phagophore assembly site membrane (cellular component, GO:0034045)
- ATG9: located in, ISS
- ATG16 (Autophagy protein 16): located in, ISS
- ATG2: located in, ISS
- SNX4: located in, ISS
- ATG1: located in, ISS

protein-DNA complex (cellular component, GO:0032993)
- HSF: part of, IMP PMID:8745404

vacuolar membrane (cellular component, GO:0005774)
- ATG8 (Autophagy-related protein 8): located in, ISS
- VMA11 (V-type proton ATPase subunit c'): located in, ISS
- KLLA0F11748g (Vacuolar membrane protease): located in, ISS
- PPN1: located in, ISS

vesicle (cellular component, GO:0031982)
- CCZ1 (Vacuolar fusion protein CCZ1): located in, ISS

ER to Golgi ceramide transport (biological process, GO:0035621)
- SVF1: involved in, ISS

GMP biosynthetic process (biological process, GO:0006177)
- GUA1: involved in, ISS

NAD-cap decapping (biological process, GO:0110155)
- DXO1: involved in, IDA PMID:29601584

attachment of spindle microtubules to kinetochore (biological process, GO:0008608)
- DAD2: involved in, ISS
- DAD1: involved in, ISS
- DAM1: involved in, ISS
- SPC34: involved in, ISS
- DAD3: involved in, ISS
- SPC19: involved in, ISS
- DUO1: involved in, ISS
- DAD4: involved in, ISS

canonical glycolysis (biological process, GO:0061621)
- RAG2: involved in, ISS

dolichol-linked oligosaccharide biosynthetic process (biological process, GO:0006488)
- ALG1: involved in, ISS
- ALG8: involved in, ISS
- RFT1: involved in, ISS

double-strand break repair via classical nonhomologous end joining (biological process, GO:0097680)
- LIG4: involved in, ISS

error-free postreplication DNA repair (biological process, GO:0042275)
- RAD5: involved in, ISS

eukaryotic translation initiation factor 2 complex assembly (biological process, GO:1905143)
- CDC123: involved in, ISS

glucose 6-phosphate metabolic process (biological process, GO:0051156)
- RAG2: involved in, ISS

glycolipid translocation (biological process, GO:0034203)
- RFT1: involved in, ISS

homologous chromosome orientation in meiotic metaphase I (biological process, GO:0031619)
- KRE28: involved in, ISS

iron-sulfur cluster assembly (biological process, GO:0016226)
- NAR1: involved in, ISS

mRNA cis splicing, via spliceosome (biological process, GO:0045292)
- CWC2: involved in, ISS

mRNA splicing, via spliceosome (biological process, GO:0000398)
- CWC15: involved in, ISS

mitochondrial electron transport, succinate to ubiquinone (biological process, GO:0006121)
- KLLA0E13333g: involved in, ISS

mitochondrial magnesium ion transmembrane transport (biological process, GO:0045016)
- MRS2: involved in, ISS

mitotic sister chromatid biorientation (biological process, GO:1990758)
- DAD2: involved in, ISS
- DAD1: involved in, ISS
- NDC80: involved in, ISS
- DAM1: involved in, ISS
- SPC34: involved in, ISS
- DAD3: involved in, ISS
- SPC19: involved in, ISS
- DUO1: involved in, ISS
- ASK1: involved in, ISS
- DAD4: involved in, ISS

nuclear mRNA surveillance (biological process, GO:0071028)
- DXO1: involved in, IMP PMID:22961381

nucleic acid metabolic process (biological process, GO:0090304)
- DXO1: involved in, IDA PMID:22961381

peptide catabolic process (biological process, GO:0043171)
- KLLA0F03883g: involved in, ISS

positive regulation of RNA splicing (biological process, GO:0033120)
- CWC2: involved in, ISS

positive regulation of cell cycle (biological process, GO:0045787)
- CWC2: involved in, ISS

protein N-linked glycosylation (biological process, GO:0006487)
- ALG8: involved in, ISS
- RFT1: involved in, ISS

protein histidyl modification to diphthamide (biological process, GO:0017183)
- DPH1: involved in, ISS
- DPH5 (Diphthine methyl ester synthase): involved in, ISS
- DPH3: involved in, ISS
- CBR1: involved in, ISS
- DPH2: involved in, ISS

protein maturation (biological process, GO:0051604)
- YAE1: involved in, ISS

protein transport along microtubule to mitotic spindle pole body (biological process, GO:1990976)
- DAD2: involved in, ISS
- DAD1: involved in, ISS
- DAM1: involved in, ISS
- SPC34: involved in, ISS
- DAD3: involved in, ISS
- SPC19: involved in, ISS
- DUO1: involved in, ISS
- ASK1: involved in, ISS
- DAD4: involved in, ISS

protein-FAD linkage (biological process, GO:0018293)
- KLLA0E13333g: involved in, ISS

proteolysis (biological process, GO:0006508)
- CYM1: involved in, ISS

rRNA processing (biological process, GO:0006364)
- GRC3: involved in, ISS

regulation of meiosis I spindle assembly checkpoint (biological process, GO:1905325)
- KRE28: involved in, ISS

replication fork reversal (biological process, GO:0071932)
- RAD5: involved in, ISS

ribosomal small subunit biogenesis (biological process, GO:0042274)
- NOP14: involved in, ISS

sister chromatid biorientation (biological process, GO:0031134)
- SPC24: involved in, ISS

sphingolipid biosynthetic process (biological process, GO:0030148)
- TSC10: involved in, ISS

spliceosomal snRNP assembly (biological process, GO:0000387)
- CWC2: involved in, ISS

tRNA modification (biological process, GO:0006400)
- THG1: involved in, ISS

tRNA processing (biological process, GO:0008033)
- THG1: involved in, ISS

tRNA thio-modification (biological process, GO:0034227)
- NCS2: involved in, ISS
- NCS6: involved in, ISS

tRNA wobble base 5-methoxycarbonylmethyl-2-thiouridinylation (biological process, GO:0002926)
- DPH3: involved in, ISS
- CBR1: involved in, ISS

tRNA wobble uridine modification (biological process, GO:0002098)
- NCS2: involved in, ISS
- NCS6: involved in, ISS

transcription initiation-coupled chromatin remodeling (biological process, GO:0045815)
- SWR1: involved in, ISS

translesion synthesis (biological process, GO:0019985)
- RAD5: involved in, ISS

Organism: Kluyveromyces lactis NRRL Y-1140
